# NONHSAG038327

Organism: Homo sapiens
Source: miEAA, NPInter mature

microRNAs (2):
- hsa-miR-371a-3p
- hsa-miR-486-3p
